Organism: Homo sapiens
Source: GenCC gene-disease validity submissions

Genes (1):
- HSPG2 (heparan sulfate proteoglycan 2): definitive (autosomal recessive, ClinGen) PMID:11101850 PMID:11941538; strong (autosomal recessive, Labcorp Genetics (formerly Invitae)) PMID:169080 PMID:251306; definitive (autosomal recessive, G2P) PMID:11101850 PMID:11941538; strong (autosomal recessive, PanelApp Australia) PMID:11101850 PMID:11279527

Disease: Schwartz-Jampel syndrome type 1
Identifier: MONDO:0100435
